# Norovirus Hu/GII/Shanghai/SH2/2008/CHN VP1

Organism: Homo sapiens
Source: Enrichr library Virus-Host PPI P-HIPSTer 2020
Set type: human proteins that interact, or are predicted to interact, with a virus or viral protein
Resource: http://phipster.org/

Genes (56):
- TERF2 (telomeric repeat binding factor 2)
- HSPA5 (heat shock protein family A (Hsp70) member 5)
- ARHGEF4 (Rho guanine nucleotide exchange factor 4)
- CTNNB1 (catenin beta 1)
- TRIM21 (tripartite motif containing 21)
- ATM (ATM serine/threonine kinase)
- UBD (ubiquitin like modifier D)
- B2M (beta-2-microglobulin)
- YWHAH (tyrosine 3-monooxygenase/tryptophan 5-monooxygenase activation protein eta)
- TRIB3 (tribbles pseudokinase 3)
- ENO1 (enolase 1)
- EGFR (epidermal growth factor receptor)
- YWHAB (tyrosine 3-monooxygenase/tryptophan 5-monooxygenase activation protein beta)
- AP2A1 (adaptor related protein complex 2 subunit alpha 1)
- FN1 (fibronectin 1)
- STAT3 (signal transducer and activator of transcription 3)
- CD8A (CD8 subunit alpha)
- VCAM1 (vascular cell adhesion molecule 1)
- SRC (SRC proto-oncogene, non-receptor tyrosine kinase)
- PSMB6 (proteasome 20S subunit beta 6)
- KIR3DS1 (killer cell immunoglobulin like receptor, three Ig domains and short cytoplasmic tail 1)
- SUMO2 (small ubiquitin like modifier 2)
- CDK2 (cyclin dependent kinase 2)
- UBC (ubiquitin C)
- ERBB3 (erb-b2 receptor tyrosine kinase 3)
- GRK2 (G protein-coupled receptor kinase 2)
- THBS1 (thrombospondin 1)
- LILRB1 (leukocyte immunoglobulin like receptor B1)
- SFN (stratifin)
- BRCA1 (BRCA1 DNA repair associated)
- YWHAE (tyrosine 3-monooxygenase/tryptophan 5-monooxygenase activation protein epsilon)
- TERF1 (telomeric repeat binding factor 1)
- MSN (moesin)
- RELA (RELA proto-oncogene, NF-kB subunit)
- PIK3R1 (phosphoinositide-3-kinase regulatory subunit 1)
- YWHAZ (tyrosine 3-monooxygenase/tryptophan 5-monooxygenase activation protein zeta)
- SQSTM1 (sequestosome 1)
- NPM1 (nucleophosmin 1)
- PSMB9 (proteasome 20S subunit beta 9)
- EZR (ezrin)
- HLA-A (major histocompatibility complex, class I, A)
- YWHAG (tyrosine 3-monooxygenase/tryptophan 5-monooxygenase activation protein gamma)
- IGSF8 (immunoglobulin superfamily member 8)
- TARS1 (threonyl-tRNA synthetase 1)
- NFKB1 (nuclear factor kappa B subunit 1)
- ERBB2 (erb-b2 receptor tyrosine kinase 2)
- GRB2 (growth factor receptor bound protein 2)
- LILRB2 (leukocyte immunoglobulin like receptor B2)
- ITGA4 (integrin subunit alpha 4)
- CSNK2A1 (casein kinase 2 alpha 1)
- EP300 (EP300 lysine acetyltransferase)
- LGALS1 (galectin 1)
- APP (amyloid beta precursor protein)
- SUMO1 (small ubiquitin like modifier 1)
- STAT1 (signal transducer and activator of transcription 1)
- YWHAQ (tyrosine 3-monooxygenase/tryptophan 5-monooxygenase activation protein theta)
